# PMC4994014 F3

Organism: Homo sapiens
Source: Enrichr library PFOCR Pathways 2023
Set type: genes read from a pathway figure of a published paper
Resource: https://pfocr.wikipathways.org/

Genes (10):
BCL6, BCR, BTK, CD40, CD86, ICOS, IL21, JAK1, JAK3, XBP1

Study: PMC4994014
